# determination of affect

Organism: Homo sapiens
Source: Gene Ontology annotations
Aspect: biological process
Evidence codes: IMP mutant phenotype

Any process in which an emotional response is associated with a particular sensory stimulation.

Genes annotated directly (1):
- SHANK1 (SH3 and multiple ankyrin repeat domains 1): involved in, IMP PMID:22503632

Identifier: GO:0050894
Parent terms: is a sensory processing
